GO term: threonyl-tRNA aminoacylation
Species: Candida dubliniensis CD36
Database: Gene Ontology annotations
Description: The process of coupling threonine to threonyl-tRNA, catalyzed by threonyl-tRNA synthetase. The threonyl-tRNA synthetase is a class-II synthetase. The activated amino acid is transferred to the 3'-OH group of a threonine-accetping tRNA.
Identifier: GO:0006435
Parent terms: is a tRNA aminoacylation for protein translation
Aspect: biological process
Evidence codes: IEA electronic annotation

Genes annotated directly (1):
- MST1 (threonine--tRNA ligase): acts upstream of or within, IEA
